microRNA set: response to progesterone
Species: Homo sapiens
Database: miEAA, miRPathDB GO Biological process mature

microRNAs (12):
hsa-miR-135a-5p, hsa-miR-378a-3p, hsa-miR-449a, hsa-miR-33a-5p, hsa-miR-146a-5p, hsa-miR-101-5p, hsa-miR-203a-3p, hsa-miR-34a-5p, hsa-miR-34c-5p, hsa-miR-29b-3p, hsa-miR-663a, hsa-miR-422a
